Organism: Rattus norvegicus
Source: Rat Genome Database disease ontology annotations
Evidence codes: ISO sequence orthology; ISS sequence or structural similarity

Genes annotated directly (1):
- Hps3 (HPS3, biogenesis of lysosomal organelles complex 2 subunit 1): ISO from OMIM; ISO from ClinVar PMID:11590544; ISO PMID:11590544; 1 more

Disease: Hermansky-Pudlak syndrome 3
A Hermasky-Pudlak syndrome that has material basis in homozygous or compound heterozygous mutation in the HPS3 gene on chromosome 3q24.
Identifier: DOID:0060541
Synonyms: HPS3; HPS3-RELATED DISORDERS
Parent terms: is a Hermansky-Pudlak syndrome
